# Hypersplenism

Organism: Homo sapiens
Source: Enrichr library Jensen DISEASES
Set type: genes associated with a disease
Resource: http://diseases.jensenlab.org/

Genes (9):
PKHD1, ALB, HBB, F2, NAAA, SPX, THPO, EVL, HSA-MIR-615-3P
